mir625
Homo sapiens, Harmonizome dataset GeneRIF Biological Term Annotations

microRNA 625. microRNAs (miRNAs) are short (20-24 nt) non-coding RNAs that are involved in post-transcriptional regulation of gene expression in multicellular organisms by affecting both the stability and translation of mRNAs. miRNAs are transcribed by RNA polymerase II as part of capped and polyadenylated primary transcripts (pri-miRNAs) that can be either protein-coding or non-coding. The primary transcript is cleaved by the Drosha ribonuclease III enzyme to produce an approximately 70-nt stem-loop precursor miRNA (pre-miRNA), which is further cleaved by the cytoplasmic Dicer ribonuclease to generate the mature miRNA and antisense miRNA star (miRNA*) products. The mature miRNA is incorporated into a RNA-induced silencing complex (RISC), which recognizes target mRNAs through imperfect base pairing with the miRNA and most commonly results in translational inhibition or destabilization of the target mRNA. The RefSeq represents the predicted microRNA stem-loop. [provided by RefSeq, Sep 2009] (NCBI Entrez Gene Database, 693210)

Set type: biological term
Association: gene-biological term associations from literature-supported statements describing functions of genes
Measurement: association by literature curation

Genes (4):
ILK, MIR361, MIR625, SOX2
